# ceramide transport

Organism: Gallus gallus
Source: Gene Ontology annotations
Aspect: biological process
Evidence codes: IBA biological aspect of ancestor; IEA electronic annotation

The directed movement of ceramides into, out of or within a cell, or between cells, by means of some agent such as a transporter or pore. Ceramides are a class of lipid composed of sphingosine linked to a fatty acid.

Genes annotated directly (4):
- ABCA13 (ATP binding cassette subfamily A member 13): involved in, IEA
- OSBP (oxysterol binding protein): involved in, IEA
- CPTP (ceramide-1-phosphate transfer protein): involved in, IBA
- PLTP (phospholipid transfer protein): involved in, IBA; IEA

Further genes annotated to more specific terms (3):
ABCA2, ABCB1LA, CERT1

Identifier: GO:0035627
Parent terms: is a lipid transport; is a nitrogen compound transport
Child terms with annotated genes: ER to Golgi ceramide transport (1); ceramide translocation (2); ceramide 1-phosphate transport (1)
